Cell line expression cluster 71: Lymphoma - Inflammatory response
Homo sapiens, Human Protein Atlas

Genes (258):
KBTBD12, RAPGEF4, GYG1, SERPINA12, ENSG00000260170, IL1R2, CD300C, CYTH4, CCDC169, RORC, PGS1, ENKUR, GZMB, SULT6B1, FIGLA, ZBTB46, ERI1, GPR84, SPATA3, FEM1C, TRAV8-2, SLAMF8, TRBV7-3, ACOT12, ARHGAP15,
RMP64, KIR2DL4, DNAH14, IL23R, ALAS1, TM6SF1, TEX29, SPART, ETDB, DMRT1, DPYD, C2orf66, SAXO1, PDZD2, SMYD3, ENSG00000198211, PHF11, STON1-GTF2A1L, SIPA1L1, THUMPD2, ENSG00000285868, KIF21B, OSM, SOCS3, EXOC2,
MEPE, DTWD1, HNRNPC, MTMR7, MYO1G, IL22RA2, IL1RAP, SERPINB4, NFIL3, GCNA, CCDC194, RBM44, HMSD, SLC16A7, SQOR, SMPDL3A, SH2D2A, CFAP99, ARHGEF10, ENSG00000271254, PYGL, F12, MAPK14, FOSL2, OR2M3,
ENSG00000289715, STX11, SPANXN3, OSBPL6, FAM90A1, ABCA13, NCR1, FLOT2, ADGRE2, MC3R, C1orf141, GALM, IL2RA, SPATA19, GSC, ZNF391, ENSG00000257921, KCNG2, NME9, AIM2, FLG2, PRF1, INTU, FGG, SMC1B,
PDHA2, TRAV26-1, ENSG00000289697, NAMPT, SYN1, GTPBP8, JAK3, OLAH, C1orf94, CLEC4F, JUNB, DISC1, CEBPE, COX6B2, USP32, GZMH, PDE4DIP, SPACA7, GAS1, PRR19, LBP, CLDN22, ENSG00000258989, CCDC125, XRRA1,
ZKSCAN1, C4orf36, SMIM10, TMEM260, NME7, LIMK2, HAVCR2, DMBX1, GK, SCYGR1, ALPK1, IFNL1, WNT9B, CFH, TRIM38, TSHZ2, MAPK11, ABCC9, LIMS3, BMAL1, GPR68, SYNPR, TRAV13-1, NIBAN1, MAP10,
CASP4, ANKRD22, SERPINB3, CLEC4D, TNIP3, IL22, IL26, RAB33A, ZNF80, CD163, TEKT1, FOXC1, IL31RA, NYAP2, CSRNP1, EGR2, NEIL1, RCAN2, KIRREL2, G0S2, HS3ST3B1, OR5B21, IFNGR1, RGS16, FAM50B,
IER5, ZFYVE28, TPRG1, PCED1A, FCER1G, SHOC1, ADAM19, PNMA6E, GPLD1, CCDC34, HNRNPCL4, NOD2, ENSG00000288695, STRIP2, SLC51A, LRIF1, HSD17B7, TRAV14DV4, SUPT20HL2, ASIC1, WNT8B, CDC14B, GSAP, TMPRSS11F, KLRC1,
IBSP, IL19, IL18RAP, CCDC169-SOHLH2, AOAH, TREM1, CCDC3, SEC31B, LRG1, IL10, FLOT1, MFF, CD274, PIK3AP1, CYTIP, PFKFB3, CD300H, NOXRED1, CLDN24, ADGRG3, FBXL13, MYBPC2, CFI, CHSY1, ZBED2,
SLC27A2, MLKL, TRBV5-3, SPDYE10, RYR2, ASB15, ALPL, IL17F, PHYKPL, IFI16, ZC3H11A, GRM1, CXCR6, MCTP2, TDRD9, TRAV34, NKG7, PTPN2, INTS10, TRBV9, ARAP2, SLC26A4, LTB4R, LINGO4, AQP9,
BLACAT1, TMPRSS11D, ZDHHC19, GNLY, PYDC5, CHST11, PPM1N, SUPT20HL1
